# positive regulation of adenosine receptor signaling pathway

Organism: Rattus norvegicus
Source: Gene Ontology annotations
Aspect: biological process
Evidence codes: IBA biological aspect of ancestor; IEA electronic annotation; IMP mutant phenotype; ISO sequence orthology

Any process that activates or increases the frequency, rate or extent of the adenosine receptor signaling pathway. The adenosine receptor pathway is the series of molecular signals generated as a consequence of an adenosine receptor binding to one of its physiological ligands.

Genes annotated directly (4):
- Necab2 (N-terminal EF-hand calcium binding protein 2): involved in, IEA; ISO
- Acp3 (acid phosphatase 3): involved in, IBA; IEA; ISO
- Cntn2 (contactin 2): acts upstream of or within, ISO
- Adam17 (ADAM metallopeptidase domain 17): involved in, IMP PMID:25232008

Identifier: GO:0060168
Synonyms: positive regulation of adenosine receptor signalling pathway
Parent terms: is a positive regulation of G protein-coupled receptor signaling pathway; is a regulation of adenosine receptor signaling pathway
Regulates: positively regulates G protein-coupled adenosine receptor signaling pathway
